# MYSM1 (Myb like, SWIRM and MPN domains 1)

Organism: Homo sapiens
Source: ChEA3 tissue library, upper GI
Content: genes co-expressed with the factor in samples of this tissue

Co-expressed genes (300):
DICER1, UTY, DDX17, PCDHGC4, RUFY3, RP11-486G15.1, TOP2B, HECTD1, ANKHD1, ACOX1, RHOT1P2, SYNE2, DST, ANKRD13A, CLDN20, GOLGA4, ZNF407, ZNF800, RANBP2, RGPD8, YTHDC2, FRG1BP, TNPO1P3, CTNND1, SRSF5,
TNRC6A, DGKH, TAS2R19, TXLNGY, PDS5A, EYA4, CRYBG3, SNX30, UBASH3A, AFF4, ZNF75BP, MYCBP2, TNPO1P2, USP34, HPGD, SLC6A15, MTIF2, USP48, FAM135A, DCAF13P3, ABLIM1, ENTPD5, SMARCAD1, AP000769.1, MDN1,
ARFGEF1, HMGB3P9, BNIP3P40, H4C2, TMPRSS15, PHF6, LRRC37A4P, SMCHD1, RP11-311B14.1, YOD1, BLTP1, RP1-37M3.8, HNRNPH1, SKIL, AGGF1P3, RP11-526D8.11, SECISBP2L, ARHGEF12, RP11-569G9.7, SMG1P3, RP11-673D15.9, CNTF, AC097721.1, ASH1L, AL023806.1,
ENPP7P11, DCAF1, COBLL1, RPL7P46, TNPO1, ATP11B, SPTAN1, CCR9, MTND4P20, AC019070.1, GOPC, LDHAP2, CDC42BPA, ATP8A1, RP11-635N19.2, WDR27, RNF169, KDM7A, TM9SF3, NAP1L4P1, USP9Y, MACF1, MTUS1, GSK3B, RP11-317F20.2,
SLC22A16, AL772307.1, DDX11L2, RP11-343C2.10, RP11-508N12.3, PATJ, WDR74, TAS2R20, RPL12P9, RP11-851M3.1, RP11-397J20.1, RELCH, COL23A1, ANKRD20A11P, SACK1A, SNX18P14, WDR11, HAUS6P3, ANKRD27, RP11-603K19.1, RALGAPA1, OPA1, RP11-460N20.4, PDGFD, PHF10,
PCDHGB3, HMGB3P31, RSL24D1P1, AL513122.1, SLC22A13, ALMS1, RP11-428P16.2, TMEM97P1, KLRC4, DSG1, LEP, POF1B, AL022578.1, AP004289.2, ITSN2, AC007041.2, ASCL4, PRDM1, KMT2C, QRSL1P3, MTMR10, RP3-418A9.3, SETDB1, ETDB, VTI1A,
RPS10-NUDT3, RP11-578O24.2, POLR3DP1, PLCG2, TAS2R46, BMPR2, RP11-591L14.1, ZXDB, MAP4K3, IFNK, TAS2R43, SFPQ, ITPR2, FHP1, ZFC3H1, AGKP1, DDX43P1, RP11-452D2.1, MCFD2, RP11-368J22.2, SPIDR, PRSS35, MTCO3P29, SPAG9, ZNF484,
ERBIN, C10orf71, FSBP, UBR3, WNK1, SLK, USO1, ARFGEF2, AC124914.3, PPP1R17, XPO6P1, USP9YP12, USP9YP13, ELL2, CEP76, Z83313.1, LRCH1, RP11-45P15.2, HCRT, RPL17P3, EIF3A, STK38, CAB39, CCDC47, AC011742.5,
LNPEP, ACTR8, LAMB1, LORICRIN, RPL30P3, MIER3, TAS2R3, RP5-1065J22.2, LRRFIP2, KIF1B, DDX3X, TMEM14EP, MAP4K5, FGD4, OGT, MED13, LRFN5, GOLGB1, TASOR2, GPHRB, GRAP, ABCA10, ARHGEF28, SCEL, RP11-290L7.3,
VAV3, RGPD6, CCDC186, PPIAP13, RP11-466F5.9, RP11-225N10.3, RP11-451M19.2, PPP1CB, RPS3AP23, PCDHB15, PA2G4P2, SNRPD2P1, ABCA6, RPL7P14, VPS8, HDAC6, PRRT4, MYORG, EXOSC3P1, SLC26A2, PSMD10P1, CTB-78O21.1, DHX15, SENP6, KATNAL1,
PRPF39, MAPK8, ZDHHC21, RHOT1P1, PLSCR2, CTC-209L16.1, TRIM33, ACTG1P12, AC005077.8, LRIG1, PRDX3P1, SIX2, LMBRD1, SNX18P24, GBP6, CLTC, MAPK6P2, RP11-767L7.1, GOT1L1, RP4-597J3.1, SUMO2P1, RP11-287D1.3, CANX, ZNF812P, PRMT1P1,
SPCS3, PIGFP2, AC016909.2, MTND4P19, SF3B1, NRBF2P5, DCUN1D4, RP11-117N2.2, TAS2R31, OBSCN, ZNF81, ERC1, RPL7AP26, GBP2, RPL31P28, ATL2, CTA-313A17.3, RP11-474L11.5, RP1-278E11.3, FTH1P2, AC005722.4, CLOCK, EHF, NUFIP2, LL0XNC01-116E7.5
